# KIAA1731

Organism: Homo sapiens
Source: Harmonizome dataset Pathway Commons Protein-Protein Interactions
Set type: interacting protein
Association: protein-protein associations from low-throughput or high-throughput protein-protein interaction data
Measurement: association by data aggregation

centrosomal protein 295kDa.  (NCBI Entrez Gene Database, 85459)

Genes (51):
- ALMS1 (ALMS1 centrosome and basal body associated protein)
- AMER1 (APC membrane recruitment protein 1)
- AMOTL1 (angiomotin like 1)
- AMOTL2 (angiomotin like 2)
- ANAPC1 (anaphase promoting complex subunit 1)
- ANAPC5 (anaphase promoting complex subunit 5)
- APC (APC regulator of Wnt signaling pathway)
- BAG2 (BAG cochaperone 2)
- BAG5 (BAG cochaperone 5)
- CCDC77 (coiled-coil domain containing 77)
- CCDC88C (coiled-coil and HOOK domain protein 88C)
- CEP192 (centrosomal protein 192)
- CEP72 (centrosomal protein 72)
- CEP85 (centrosomal protein 85)
- CEP89 (centrosomal protein 89)
- CNTROB (centrobin, centriole duplication and spindle assembly protein)
- CTNNB1 (catenin beta 1)
- ENTR1 (endosome associated trafficking regulator 1)
- ERC1 (ELKS/RAB6-interacting/CAST family member 1)
- EXOC1 (exocyst complex component 1)
- LATS2 (large tumor suppressor kinase 2)
- LZTS2 (leucine zipper tumor suppressor 2)
- MIA3 (MIA SH3 domain ER export factor 3)
- MPDZ (multiple PDZ domain crumbs cell polarity complex component)
- MPHOSPH9 (M-phase phosphoprotein 9)
- NINL (ninein like)
- NOTCH1 (notch receptor 1)
- NOTCH2 (notch receptor 2)
- NRF1 (nuclear respiratory factor 1)
- NUP160 (nucleoporin 160)
- OFD1 (OFD1 centriole and centriolar satellite protein)
- PALS1 (protein associated with LIN7 1, MAGUK p55 family member)
- PARD3 (par-3 family cell polarity regulator)
- PATJ (PATJ crumbs cell polarity complex component)
- PCM1 (pericentriolar material 1)
- PHLDB2 (pleckstrin homology like domain family B member 2)
- PKP4 (plakophilin 4)
- PPFIA1 (PPFI scaffold protein A1)
- PPFIBP1 (PPFIB scaffold protein 1)
- RASAL2 (RAS protein activator like 2)
- SEC16A (SEC16 homolog A, endoplasmic reticulum export factor)
- SIPA1L1 (signal induced proliferation associated 1 like 1)
- SIPA1L3 (signal induced proliferation associated 1 like 3)
- STXBP4 (syntaxin binding protein 4)
- TANC2 (tetratricopeptide repeat, ankyrin repeat and coiled-coil containing 2)
- TCHP (trichoplein keratin filament binding)
- TNRC6B (trinucleotide repeat containing adaptor 6B)
- TRIM27 (tripartite motif containing 27)
- TRIM37 (tripartite motif containing 37)
- UBC (ubiquitin C)
- USP54 (ubiquitin specific peptidase 54)

Link: http://www.ncbi.nlm.nih.gov/gene/85459
